Set: Hallervorden-Spatz Syndrome
Species: Homo sapiens
Database: Enrichr library DisGeNET
Set type: genes associated with a disease
Resource: https://www.disgenet.org

Genes (24):
AKR1B10 ANGPTL2 ANGPTL4 ANKS4B APOE ATP13A2 C19orf12 ECD FTL FYN LRP2 MCF2L PANK1 PANK2 PLA2G1B PLA2G6 PLB1 PTN SLC6A3 SMARCAL1 SYNM TECPR2 VPS13A YWHAZ
